Organism: Rattus norvegicus
Source: miEAA, GO Annotations indirect mature

microRNAs (1):
rno-miR-199a-5p

microRNA set: positive regulation of SUMO transferase activity (GO:1903755)
